GO term: interleukin-3-mediated signaling pathway
Species: Homo sapiens
Database: Gene Ontology annotations
Description: The series of molecular signals initiated by interleukin-3 binding to its receptor on the surface of a target cell, and ending with the regulation of a downstream cellular process, e.g. transcription.
Identifier: GO:0038156
Synonyms: IL-3-mediated signaling pathway; interleukin-3-mediated signalling pathway
Parent terms: is a cytokine-mediated signaling pathway
Aspect: biological process
Evidence codes: IBA biological aspect of ancestor; IDA direct assay; IEA electronic annotation; ISS sequence or structural similarity; NAS non-traceable author statement

Genes annotated directly (7):
- IL3 (interleukin 3): involved in, NAS PMID:10851052; IDA PMID:35281014; IDA PMID:9722506; IBA
- CSF2RB (colony stimulating factor 2 receptor subunit beta): involved in, NAS PMID:10851052; IDA PMID:8649415; IBA
- IL3RA (interleukin 3 receptor subunit alpha): involved in, NAS PMID:10851052; IDA PMID:8649415
- FCER1G (Fc epsilon receptor Ig): involved in, ISS; IEA
- JAK2 (Janus kinase 2): involved in, IDA PMID:8007942
- SYK (spleen associated tyrosine kinase): involved in, ISS; IEA
- STAT5A (signal transducer and activator of transcription 5A): involved in, IDA PMID:22102340

Complexes and other annotated entities (1):
- Interleukin-3 receptor-ligand complex: involved in, NAS PMID:10851052
